# fatty acid elongation, polyunsaturated fatty acid

Organism: Danio rerio
Source: Gene Ontology annotations
Aspect: biological process
Evidence codes: IBA biological aspect of ancestor; IEA electronic annotation

Elongation of a fatty acid chain into which two or more C-C double bonds have been introduced.

Genes annotated directly (5):
- elovl1b (ELOVL fatty acid elongase 1b): involved in, IBA
- elovl2 (ELOVL fatty acid elongase 2): involved in, IEA
- elovl6 (ELOVL fatty acid elongase 6): involved in, IBA
- elovl7a (ELOVL fatty acid elongase 7a): involved in, IEA
- elovl8b (ELOVL fatty acid elongase 8b): involved in, IBA

Identifier: GO:0034626
Parent terms: is a fatty acid elongation, unsaturated fatty acid
